regulation of DNA-templated transcription
Danio rerio, Gene Ontology annotations

Any process that modulates the frequency, rate or extent of cellular DNA-templated transcription.

Identifier: GO:0006355
Synonyms: regulation of cellular transcription, DNA-dependent; regulation of transcription, DNA-dependent; regulation of transcription, DNA-templated
Parent terms: is a regulation of gene expression; is a regulation of RNA biosynthetic process
Regulates: regulates DNA-templated transcription
Child terms with annotated genes: regulation of transcription by RNA polymerase I (10); regulation of transcription by RNA polymerase II (1177); regulation of transcription by RNA polymerase III (5); regulation of DNA-templated transcription elongation (19); negative regulation of DNA-templated transcription (350); positive regulation of DNA-templated transcription (511); regulation of lncRNA transcription (1); regulation of miRNA transcription (2); regulation of mitochondrial transcription (4); regulation of DNA-templated transcription initiation (4)
Aspect: biological process
Further genes annotated only to more specific terms: 778
Evidence codes: IBA biological aspect of ancestor; IC inferred by curator; IDA direct assay; IEA electronic annotation; IGI genetic interaction; IMP mutant phenotype; IPI physical interaction; ISS sequence or structural similarity; NAS non-traceable author statement

Genes annotated directly (35):
- arnt2 (aryl hydrocarbon receptor nuclear translocator 2): involved in, IDA PMID:11072074; IEA
- bach1b (BACH transcriptional regulator 1b): acts upstream of or within, IDA PMID:24652768 | involved in, IEA
- dpf3 (double PHD fingers 3): acts upstream of or within, IMP PMID:18765789 | involved in, IBA
- eomesa (eomesodermin homolog a): acts upstream of or within, IMP PMID:15765511 | involved in, IEA
- etv4 (ETS variant transcription factor 4): involved in, IDA PMID:9671318; IEA
- fev (FEV transcription factor, ETS family member): acts upstream of or within, IDA PMID:23591790 | involved in, IEA
- fli1rs (Fli-1 proto-oncogene, ETS transcription factor-related sequence): acts upstream of or within, IDA PMID:25722433 | involved in, IEA
- foxn4 (forkhead box N4): involved in, IEA; ISS; IBA
- gli1 (GLI family zinc finger 1): acts upstream of or within, IDA PMID:12620981
- hif1al (hypoxia inducible factor 1 subunit alpha, like): acts upstream of or within, IDA PMID:24613356 | involved in, IEA
- mafba (MAF bZIP transcription factor Ba): involved in, IEA; ISS
- mafk (MAF bZIP transcription factor K): acts upstream of or within, IDA PMID:24652768 | involved in, IEA
- mavs (mitochondrial antiviral signaling protein): acts upstream of or within, IDA PMID:24116956; IGI with ifih1 PMID:24116956; IDA PMID:27235368; IGI with nod2 PMID:27235368
- ncoa2 (nuclear receptor coactivator 2): involved in, IEA; ISS
- nfe2 (nuclear factor, erythroid 2): acts upstream of or within, IC PMID:12388799 | involved in, IEA
- nfil3-5 (nuclear factor, interleukin 3 regulated, member 5): acts upstream of or within, IDA PMID:24423866 | involved in, IEA
- nfil3-6 (nuclear factor, interleukin 3 regulated, member 6): acts upstream of or within, IDA PMID:24423866 | involved in, IEA
- npas4l (neuronal PAS domain protein 4 like): involved in, IMP PMID:27411634
- nr1d2a (nuclear receptor subfamily 1, group D, member 2a): acts upstream of or within, IDA PMID:24423866 | involved in, IEA
- nr1i2 (nuclear receptor subfamily 1, group I, member 2): acts upstream of or within, IDA PMID:11981033; IDA PMID:15718292; IDA PMID:17997857; IDA PMID:18384689 | involved in, IEA
- nr5a2 (nuclear receptor subfamily 5, group A, member 2): acts upstream of or within, IGI with ccne2, ctnnb1, nr5a2 PMID:28642062; IGI with ctnnb2, ccnd1, nr5a2 PMID:28642062; IGI with ccnd1, ctnnb1, nr5a2 PMID:28642062 | involved in, IEA
- prdm5 (PR domain containing 5): acts upstream of or within, IMP PMID:19169355
- rfx3 (regulatory factor X, 3 (influences HLA class II expression)): involved in, IEA; ISS
- rxrba (retinoid x receptor, beta a): involved in, IDA PMID:7565671; IEA
- sebox (SEBOX homeobox): acts upstream of or within, IDA PMID:12397099
- smad1 (SMAD family member 1): involved in, NAS PMID:10590480; IDA (has input admp) PMID:32064309; IDA (has input pnhd) PMID:32064309; IEA
- smad2 (SMAD family member 2): acts upstream of or within, IPI with myf5 PMID:21159776 | involved in, NAS PMID:10767528; IEA
- smad5 (SMAD family member 5): involved in, NAS PMID:10590480; IEA
- spi1b (Spi-1 proto-oncogene b): acts upstream of or within, IGI with ZFIN:ZDB-MIRNAG-090929-170 PMID:30459392; IGI with ZFIN:ZDB-MIRNAG-090929-310 PMID:30459392 | involved in, IEA
- tbx5a (T-box transcription factor 5a): acts upstream of or within, IMP PMID:18661250 | involved in, IEA
- tfap2a (transcription factor AP-2 alpha): acts upstream of or within, IDA PMID:23382213 | involved in, IEA
- thraa (thyroid hormone receptor alpha a): acts upstream of or within, IDA PMID:17583703 | involved in, IEA
- vdra (vitamin D receptor a): acts upstream of or within, IDA PMID:17997857 | involved in, IEA
- zbtb24 (zinc finger and BTB domain containing 24): involved in, NAS PMID:15526281
- zbtb4 (zinc finger and BTB domain containing 4): acts upstream of or within, IMP PMID:22473868 | involved in, IEA

Genes annotated directly: involved in, IEA (706):
ago2, ahr1a, alx1, alx3, alx4a, alx4b, arid1aa, arid1ab, arid1b, arid2, arid3a, arid3b, arid4a, arid4b, arid5a, arnt, arxa, arxb, asxl1, asxl2, atf2, atf4a, atf5b, atf6, atoh7,
atxn1b, atxn1l, bach1a, bach2a, bach2b, barx1, barx2, batf, batf2, bmal1a, bmal1b, bmal2, bsx, camta1a, camta1b, camta2, casz1, cbfa2t2, cbfa2t3, cbfb, cdc5l, cdca7a, cdca7l, cdx4, cebp1,
ciita, cited1, clocka, clockb, cnot2, cnot3a, creb1b, creb3l1, creb3l2, creb3l3a, creb3l3b, creb3l3l, creb3l4, creb5a, creb5b, crebbpa, crebbpb, crebrf, crebzf, crema, cremb, crx, ctcf, cux1a, cux2a,
cux2b, dbpb, dbx1a, dbx1b, dbx2, ddit3, dlx1a, dlx2a, dlx2b, dlx3b, dlx4a, dlx4b, dlx5a, dlx6a, dmbx1a, dmbx1b, dmrt1, dmrt3b, dmrta2, e2f1, e2f2, e2f3, e2f4, e2f5, e2f6,
e2f7, e2f8, ebf1a, ebf1b, ebf2, ebf3a, ehf, elf1, elf2b, elf3, elk1, elk3, elk4, emsy, emx1, en1a, en2a, en2b, ep300a, ep300b, epas1a, erfl1, erfl3, erg, esr1,
esr2a, esr2b, esrra, esrrb, esrrd, esrrga, esrrgb, ets1, etv5a, etv5b, etv6, eve1, evx1, ewsr1a, ewsr1b, fli1, fosaa, fosb, fosl1a, fosl1b, fosl2l, foxa, foxa2, foxc1a, foxc1b,
foxd1, foxd2, foxd3, foxe1, foxf1, foxf2b, foxg1b, foxg1c, foxh1, foxi3a, foxi3b, foxj1a, foxj1b, foxj2, foxj3, foxk2a, foxk2b, foxl2b, foxl3, foxn2a, foxo1a, foxo1b, foxo4, foxp1a, foxp1b,
foxp2, foxp3a, foxp3b, foxp4, foxq1a, foxq1b, foxq2, fubp1, fubp3, fus, fyrd1, gata1b, gata2a, gata2b, gata3, gatad1, gatad2ab, gatad2b, gon4la, grid2ipa, gsc, gtf2e1, gtf2h3, gtf2ird1, hbp1,
helt, helz, her2, her4.2, her4.3, her4.4, her4.5, her7, her8.2, her8a, hey1, hey2, heyl, hhex, hif1al2, hira, hlfb, hlx1, hmx2, hmx3a, hmx3b, hmx4, hnf4a, hnf4g, hnrnpk,
hnrpkl, hoxa10b, hoxa11b, hoxa13a, hoxa13b, hoxa1a, hoxa2b, hoxa3a, hoxa4a, hoxa5a, hoxa9a, hoxa9b, hoxb10a, hoxb13a, hoxb1a, hoxb1b, hoxb2a, hoxb3a, hoxb4a, hoxb5a, hoxb5b, hoxb6a, hoxb6b, hoxb7a, hoxb8a,
hoxb8b, hoxb9a, hoxc10a, hoxc11a, hoxc11b, hoxc12b, hoxc13a, hoxc13b, hoxc1a, hoxc3a, hoxc4a, hoxc5a, hoxc6a, hoxc6b, hoxc8a, hoxc9a, hoxd10a, hoxd11a, hoxd12a, hoxd13a, hoxd3a, hoxd4a, hoxd9a, hsf1, hsf4,
hsf5, ino80, irf1b, irf2a, irf2b, irf3, irf4a, irf4b, irf4l, irf5, irf6, irf7, irf9, irx1a, irx3b, irx4a, irx4b, irx5a, irx6a, isl1a, isl2a, isl2b, itgb3bp, jarid2a, jdp2a,
jdp2b, jund, june, kat2a, kat2b, kat5b, kat6a, kat6b, kat8, kdm1a, kdm4aa, kdm4ab, kdm5a, khsrp, kmt2a, kmt2cb, l3mbtl1a, l3mbtl1b, l3mbtl3, l3mbtl4, lbx1a, lbx1b, lbx2, lhx1a, lhx2a,
lhx2b, lhx3, lhx4, lhx5, lhx6b, lhx8b, lhx9, lin52, lmx1a, lmx1al, lmx1bb, lrif1, lrrfip1a, lrrfip1b, lrrfip2, mafa, mafaa, mafga, mbtd1, med15, med31, mef2aa, mef2ab, mef2b, mef2ca,
mef2cb, meis1b, meis2a, meox1, meox2a, meox2b, mgaa, mgab, mgmt, mideasa, mideasb, mier1b, mier2, mier3a, mier3b, mkxb, mllt10, mn1a, mn1b, mntb, mnx2b, morf4l1, msx1b, msx2a, msx2b,
msx3, mta1, mta2, mta3, myb, mybbp1a, mybl1, mybl2a, myca, mycb, mycla, myclb, mycn, myf6, mynn, myod1, myrf, myrfl, myt1a, myt1b, myt1lb, ncoa1, ncoa3, ncor1, ncor2,
neurod1, neurod2, neurod4, neurod6a, nfat5b, nfatc2a, nfatc2b, nfatc3a, nfatc3b, nfatc4, nfe2l1b, nfe2l3, nfia, nfic, nfil3-3, nfil3-4, nfixa, nfixb, nfkb1, nfkbiz, nfxl1, nfya, nfyal, nfyba, nif3l1,
nkx1-2a, nkx1-2b, nkx2-5, nkx2-9, nkx2.2a, nkx3-1, nkx3-2, nkx3.3, nkx6-2, nkx6-3, notch1a, notch1b, notch2, npas1, npas2, npas3, nr0b2b, nr1d1, nr1d4a, nr1h3, nr1h5, nr2c2, nr2e3, nr2f1a, nr2f1b,
nr2f2, nr2f5, nr2f6b, nr4a1, nr4a3, nr6a1a, nr6a1b, otpb, otx1, otx2a, otx2b, patz1, pax10, pax1a, pax1b, pax2a, pax2b, pax3b, pax5, pax6a, pax6b, pax7a, pax7b, pax8, pbx1b,
pbx2, pbx3a, pbx3b, pde8a, pde8b, perm1a, phf20a, phf20b, phox2a, phox2ba, pitx2, pitx3, pknox1.2, pknox2, pnx, pou2af2a, pou2af3, pou2f1a, pou2f1b, pou2f2a, pou2f2b, pou2f3, pou3f1, pou3f2b, pou3f3a,
pou3f3b, pou4f3, pou5f3, pou6f1, pou6f2, pparaa, pparda, ppp1r13l, prkcbp1l, prop1, prox1a, prrc2b, prrx1b, raraa, rarab, rarga, rargb, rax, rbm15, rbm15b, rbpjl, rcor3, recql5, rela, relb,
rerea, rereb, rfx1a, rfx1b, rfx2, rfx4, rfx5, rfx6, rfx7a, rfx7b, roraa, rorab, rorc, rorcb, rsf1b.1, runx1, runx1t1, runx2b, runx3, rx1, rx2, rxraa, rxrab, rxrbb, rxrga,
rxrgb, sap130a, sap130b, sap30bp, sbno1, sbno2a, scml2, setd2, setd7, sfmbt1, sfmbt2, shox, si:ch1073-335m2.2, si:ch211-153j24.3, si:ch211-207i20.3, si:ch211-40k21.9, si:ch73-52f15.5, si:ch73-59f11.3, si:dkey-18a10.3, si:dkey-19b23.10, si:dkey-205h23.1, si:dkey-31c13.1, si:dkey-43p13.5, si:dkey-66i24.9, si:dkeyp-72h1.1,
si:rp71-45k5.2, si:zfos-128g4.1, sim1a, sin3aa, sin3ab, six1a, six1b, six5, six9, smad10a, smad4a, smad4b, smad6a, smad9, smarca2, smarca4b, smarcc1a, smarcc2, snapc4, sox14, sox19a, sox19b, sox1a, sox1b, sox2,
sox21a, sox21b, sox3, spdef, spen, spi1a, spi2, srfa, st18, stat1b, stat2, stat3, stat4, stat5a, stat5b, stat6, sub1b, supt4h1, taf4, taf4b, taf4l, taf6l, tbr1a, tbx1, tbx15,
tbx16l, tbx18, tbx19, tbx20, tbx21, tbx22, tbx2a, tbx2b, tbx3a, tbx3b, tbx4, tbx6, tbxta, tbxtb, tcf3a, tead1a, tead1b, tead3a, tead3b, tead4, tefa, tefb, terf1, terf2, tfap2b,
tfap2d, tfap2e, tfdp1b, tfe3b, tfec, tgif2, thrab, thrb, tle2a, tle2b, tle2c, tle3a, tle3b, tlx2, tlx3a, tlx3b, tp53, tp63, tsg101b, ttf1.1, ttf1.2, ttf1.6, uncx, uncx4.1, vax1,
vax2, vdrb, vgll1l, vgll3, vgll4a, vgll4b, vsx2, wt1b, wu:fj80f12, yeats2, zbtb38, zbtb7a, zfhx2, zfhx3a, zfhx3b, zfhx4, zfx, zgc:113176, zgc:113364, zgc:113516, zgc:158320, zgc:77151, zmp:0000000926, zmynd8, znf143b,
znf296, znf423, znf516, znf541, znf711, zzz3

Genes annotated directly: involved in, IEA; IBA (15):
- ccar1 (cell division cycle and apoptosis regulator 1)
- ccar2 (cell cycle and apoptosis regulator 2)
- ches1 (checkpoint suppressor 1)
- crebl2 (cAMP responsive element binding protein like 2)
- foxn2b (forkhead box N2b)
- foxn3 (forkhead box N3)
- gon4lb (gon-4 like b)
- nab1a (NGFI-A binding protein 1a (EGR1 binding protein 1))
- nab1b (NGFI-A binding protein 1b (EGR1 binding protein 1))
- nfil3 (nuclear factor, interleukin 3 regulated)
- rsf1a (remodeling and spacing factor 1a)
- sbno2b (strawberry notch homolog 2b)
- si:ch211-161c3.6 (si:ch211-161c3.6)
- si:dkey-172o19.2 (si:dkey-172o19.2)
- vsx1 (visual system homeobox 1 homolog, chx10-like)

Genes annotated directly: involved in, IBA (79):
trrap, znf1136, lin54, si:dkey-253d23.2, rbbp4, znf462, si:cabz01071911.4, hcfc1b, znf1117, znf142, brd3a, pspc1, phf10, aebp1b, zup1, si:ch211-261d7.6, znf770, znf143a, hcfc2, si:ch211-79k12.2, si:ch211-13c6.2, znf217, prdm8b, si:ch73-221f6.3, brca2,
atf7ip, znf219, rybpa, si:ch211-241b2.4, si:dkeyp-2e4.5, rps6ka4, znf335, aff3, znf513b, zfp64, znf827, prmt7, si:dkey-154p10.3, sap30l, znf384a, pogza, si:ch211-207i20.2, setd5, si:dkeyp-84f3.5, nsd1b, actr8, si:ch211-148l7.4, rbbp7, bnc2, znf280d,
nsd2, yaf2, znf513a, brd4, rybpb, si:ch211-142b24.6, zgc:173721, kmt2e, znf488, nsd3, carm1, si:cabz01021433.2, gpbp1l1, prmt8b, zbtb47a, zbtb41, prmt2, si:dkey-79d12.4, dpf2, pbxip1b, si:dkey-57k17.1, pbxip1a, spina, prmt6, prmt1,
znf408, mlf1, znf451, aff4

Genes annotated directly: involved in, IBA; IEA (6):
- aebp1a (AE binding protein 1a)
- kdm5ba (lysine demethylase 5Ba)
- kdm5bb (lysine demethylase 5Bb)
- kdm5c (lysine demethylase 5C)
- rps6ka5 (ribosomal protein S6 kinase A5)
- znf536 (zinc finger protein 536)

Genes annotated directly: involved in, ISS (4):
terf2ip, ptf1a, usp13, spty2d1
